2-Methylacetoacetyl CoA thiolase deficiency
Homo sapiens, Enrichr library Rare Diseases AutoRIF ARCHS4 Predictions

Set type: genes associated with a disease
Resource: https://amp.pharm.mssm.edu/geneshot/

Genes (200):
A1CF, AADAC, ABCB4, ABCD1, ABCG8, ACAA1, ACOX2, ACP2, ACP5, ACSL1, ACSM5, ADH1A, ADH6, AFM, AGT, AGXT, AKR1C4, ALB, ALDH4A1, AMBP, ANG, ANGPTL3, AOX1, APCS, APOA2,
APOA5, APOC1, APOC2, APOC3, APOC4-APOC2, APOE, APOH, ARG1, ASGR2, ASL, BAAT, BHMT2, C1QC, C2, C3, C3P1, C4A, C4B, C4BPA, C5, C6, C8A, C8B, CD68, CEBPA,
CEBPB, CERS2, CES1, CFB, CFHR2, CFHR5, CPB2, CREG1, CTSB, CTSD, CTSZ, CYP27A1, CYP2C18, CYP2C8, CYP2C9, CYP2D6, CYP2E1, CYP4A11, CYP4F2, CYP8B1, DPYS, EMILIN2, ENTPD5, EPHX1, F11,
F13B, F2, F5, F7, F9, FCGRT, FGA, FGB, FGG, FGL1, FLVCR2, FMO3, FTCD, FTL, GAA, GJB1, GLUD1, GLYCTK, GM2A, GNS, GRINA, GRN, GYS2, H6PD, HAO1,
HAO2, HEXB, HGD, HNMT, HP, HPD, HPN, HPR, HPX, HRG, HSD17B6, IFI30, IGF2R, IL13RA1, INHBC, ISY1-RAB43, ITIH1, ITIH2, ITIH3, ITIH4, KNG1, LAMP1, LDHD, MAN2B1, MAPKAPK2,
MAT1A, MBL2, MGAT1, MST1, MTND4P20, NAGLU, NAT2, NINJ1, NPL, NR1H3, NR1H4, NR1I2, NUCB1, OGFR, ORM1, ORM2, OSGIN1, OTC, PAH, PC, PCK2, PLA2G12B, PLG, PLGLB2, PON1,
POR, PPIF, PROC, PRODH2, PSAP, RAB20, RBP4, RP4-608O15.3, RP5-966M1.6, RXRA, SAA4, SDF4, SDS, SEC16B, SELENOP, SEPHS2, SERPINA1, SERPINA4, SERPINA5, SERPINC1, SERPIND1, SERPINF2, SHMT1, SLC10A1, SLC15A3,
SLC22A1, SLC22A7, SLC25A47, SLC28A1, SLC2A2, SLC38A3, SLC39A14, SLCO1B1, SLCO2B1, SMLR1, SNTB1, SQOR, SULT2A1, TDO2, TF, TMBIM1, TMT1A, TNIP1, TOM1, TRIM25, UGT1A4, UGT2B10, UGT2B4, UGT2B7, VTN
